Dacarbazine
Homo sapiens, Enrichr library MAGMA Drugs and Diseases

Set type: genes mapped to variants associated with a trait
Resource: https://github.com/nybell/drugsets/tree/main/DATA/GENESETS

Genes (14):
GSTM1, ADK, BAX, CYP2D6, CYP1A1, POLA2, MGMT, CXCL8, PLAU, CYP1A2, CYP2C19, CYP3A4, PGD, CYP2C9
